Myotis sicarius: curated Gene Ontology annotations
Source: UniProt-GOA
Evidence codes: ISS sequence or structural similarity

mitochondrial inner membrane (cellular component, GO:0005743)
- MT-CYB (Cytochrome b): located in, ISS
